Organism: Mus musculus
Source: miEAA, miRTarBase mature

microRNAs (3):
- mmu-miR-124-3p
- mmu-miR-181a-5p
- mmu-miR-190a-5p

microRNA set: Tnfrsf19
